Organism: Schizosaccharomyces pombe
Source: PomBase single-locus phenotype annotations

Genes whose perturbation gives this phenotype (1):
- tpp1 (trehalose-6-phosphate phosphatase Tpp1): tpp1delta (deletion, Substance quantification) PMID:11004189

Phenotype: increased cellular trehalose 6-phosphate level during heat shock
A cell phenotype observed in the vegetative growth phase of the life cycle in which the amount of trehalose 6-phosphate measured in a cell is higher than normal when the cell is subject to heat shock.
Identifier: FYPO:0002659
Synonyms: increased cellular trehalose 6-phosphate level during vegetative growth and during heat shock; increased cellular trehalose-6P level during heat shock
Parent terms: is a increased cellular trehalose 6-phosphate level
